# resting

Organism: Homo sapiens
Source: Harmonizome dataset GeneRIF Biological Term Annotations
Set type: biological term
Association: gene-biological term associations from literature-supported statements describing functions of genes
Measurement: association by literature curation

Genes (264):
RET, IFNB1, MT-ND1, PKD1, TERT, DGUOK, ADRB2, LGALS4, KLRK1, CDC37, VRK1, PDPK1, HOXC9, INS, PTGS2, KCNJ2, ITGA2B, CFL2, AGT, SLC6A4, TNNT2, MIR132, KCNK3, FOXP3, SLC25A14,
ITGAM, HSP90AA1, CD8B, PPARG, KCNV2, CD3G, KCNE1, CD80, VEGFA, IL2RA, SLC12A1, NOS3, GSK3B, IL17A, RAP1A, KLF13, APP, CD6, NCF1C, ADIPOQ, CYBB, STAT1, FABP2, DRD4, SOD1,
STAT3, CASP6, LILRB4, GPX4, CCL5, PRKAG2, LGALS2, CNR1, IL37, ANGPTL6, ARID3A, KLRB1, IL27, IRF8, CLCN1, SAMHD1, ELK1, ICAM1, ADRB1, CNR2, SELL, STIM1, GIMAP4, AKAP10, KCNJ4,
IFNG, EMILIN1, FCRLA, CAPN1, ADRB3, TLR3, ALCAM, SLC26A5, LGALS1, IRAK3, ABCC1, CD48, KCNK2, KCNJ12, ADRA2C, KCNJ5, FUT4, PRNP, SERPINF1, TJP1, PPARA, RYR2, MAPK3, ITGA1, CFTR,
KCNH2, IGF2R, GDF9, ITGA4, PTPN6, SMARCA4, CD58, TNF, SOD2, MYD88, CXCR4, IKZF2, TP53BP1, LEP, KCNE2, BSG, RGS18, DDX4, KIR2DL4, CAV3, SCN9A, OXTR, MAFB, ERBB2, PDE4B,
PPM1A, LST1, INSR, NOX5, MAPK14, CFL1, IGF1, KCNA5, SELP, IDO1, NCR1, CSNK2B, EDN1, AMH, BDNF, ADORA2A, MS4A1, GP1BA, ITGAL, IL2, SLC4A5, FLOT1, IL1B, PRKDC, SPHK1,
CD2, CD36, ROCK2, ZC3H12A, CDK9, CACNA1H, CCR7, PYY, KCNK18, PARP1, FHIT, MAPK1, NFKB1, CD226, TXN, AGTR1, KCNQ1, VSIG4, PPP1R9B, MAP3K2, NCF4, FLOT2, CD19, TRPM4, IL2RG,
GNB3, CASP3, ROCK1, DRD2, NPPB, MMRN1, MAP3K5, GLS, IL7, STK11, RGS10, PTPRC, PDCD1, CCL2, RYR1, SCN5A, MAPK12, SELPLG, MC1R, CD1D, F3, ZAP70, CD86, IL1A, TTN,
NCR2, LPIN1, FBXW7, IL12B, FTO, CXCR5, NCF2, IL6, CAPN3, UCP3, NEWENTRY, PRKCZ, BAK1, APOE, SLC12A7, MAPK7, KLRC1, ATP2B4, ERP29, ERBB3, KCNA3, FOXO1, SLC2A4, ORAI1, TLR2,
BANF1, FAS, GLS2, CXCL8, EPHA4, KCNQ4, HCN4, UCP2, HAVCR2, TP53, CD44, VDAC2, UCP1, MAPK8, HLA-G, RAPGEF2, BIRC2, CD38, PDE4A, DISC1, ADRA2B, GDNF, BCL2L11, LRRFIP1, RRM2B,
SUMO2, ITGB2, SERPINB1, MAP2K5, PRTN3, PDHA1, ITGB3, NAIP, NAMPT, RIGI, COL17A1, STAT5A, CCNT1, KCNJ14
